# ventral histoblast nest abdominal 7

Organism: Drosophila melanogaster
Source: FlyBase phenotype annotations (phenotypic class, or the anatomical structure affected)

Bilaterally-paired histoblast nest found in the epidermis of abdominal segment 7. This nest is found in a ventral position and contains approximately 15 cells.

Genes whose perturbation gives this phenotype (1):
- Egfr (Epidermal growth factor receptor): Egfr<f7> PMID:28306127; Egfr<top-CA> PMID:28306127

Identifier: FBbt:00001825
Parent terms: is a ventral histoblast nest abdominal; part of larval abdominal segment 7
